GO Molecular Function Annotations 2015
Organism: Homo sapiens
Source: Harmonizome

## adenyl-nucleotide exchange factor activity
Stimulates the hydrolysis and exchange of adenyl nucleotides by other proteins. (Gene Ontology, GO_0000774)
Genes: GRPEL1, GRPEL2, PFN1, PFN2

## 3-phosphoinositide-dependent protein kinase binding
Interacting selectively and non-covalently with a 3-phosphoinositide-dependent protein kinase. (Gene Ontology, GO_0043423)
Genes: PTK2B

## lipid kinase activity
Catalysis of the phosphorylation of a simple or complex lipid. (Gene Ontology, GO_0001727)
Genes: AGK, CERK, PIK3C2B, SPHK1, SPHK2

## mercury ion binding
Interacting selectively and non-covalently with mercury (Hg) ions. (Gene Ontology, GO_0045340)
Genes: DLD, GSR, P2RX2, PARK7, TXNRD2

## dimethylallyltranstransferase activity
Catalysis of the reaction: dimethylallyl diphosphate + isopentenyl diphosphate = diphosphate + geranyl diphosphate. (Gene Ontology, GO_0004161)
Genes: FDPS, GGPS1

## nitric oxide transmembrane transporter activity
Enables the directed movement of nitric oxide, nitrogen monoxide, from one side of a membrane to the other. (Gene Ontology, GO_0030184)
Genes: AQP1

## rna uridylyltransferase activity
Catalysis of the reaction: UTP + RNA(n) = diphosphate + RNA(n+1). (Gene Ontology, GO_0050265)
Genes: TUT1, TUT4, TUT7

## rna 7-methylguanosine cap binding
Interacting selectively and non-covalently with the 7-methylguanosine group added cotranscriptionally to the 5' end of RNA molecules transcribed by polymerase II. (Gene Ontology, GO_0000340)
Genes: AGO2, DCP1B, DCPS, NCBP2

## galactolipase activity
Catalysis of the reaction: 1,2-diacyl-3-beta-D-galactosyl-sn-glycerol + 2 H2O = 3-beta-D-galactosyl-sn-glycerol + 2 carboxylates. (Gene Ontology, GO_0047714)
Genes: PNLIPRP2

## thiamine pyrophosphate binding
Interacting selectively and non-covalently with thiamine pyrophosphate, the diphosphoric ester of thiamine. Acts as a coenzyme of several (de)carboxylases, transketolases, and alpha-oxoacid dehydrogenases. (Gene Ontology, GO_0030976)
Genes: DHTKD1, HACL1, HACL2, OGDH, OGDHL

## nadp+ binding
Genes: GMDS

## metallodipeptidase activity
Catalysis of the hydrolysis of a dipeptide by a mechanism in which water acts as a nucleophile, one or two metal ions hold the water molecule in place, and charged amino acid side chains are ligands for the metal ions. (Gene Ontology, GO_0070573)
Genes: CPQ, DPEP1

## interleukin-23 binding
Interacting selectively and non-covalently with interleukin-23. (Gene Ontology, GO_0042019)
Genes: IL12RB1, IL23R

## coenzyme transporter activity
Enables the directed movement of a coenzyme into, out of or within a cell, or between cells. A coenzyme is any of various nonprotein organic cofactors that are required, in addition to an enzyme and a substrate, for an enzymatic reaction to proceed. (Gene Ontology, GO_0051185)
Genes: SLC25A17, SLC25A26, SLC25A42, SLC33A1

## arginyltransferase activity
Catalysis of the reaction: L-arginyl-tRNA + protein = tRNA + L-arginyl-protein. (Gene Ontology, GO_0004057)
Genes: ATE1

## u1 snrna binding
Interacting selectively and non-covalently with the U1 small nuclear RNA (U1 snRNA). (Gene Ontology, GO_0030619)
Genes: ISG20, PRPF8, SNRPC

## interleukin-11 receptor binding
Interacting selectively and non-covalently with the interleukin-11 receptor. (Gene Ontology, GO_0005142)
Genes: IL11

## chylomicron binding
Interacting selectively and non-covalently with a chylomicron, a large lipoprotein particle (diameter 75-1200 nm) composed of a central core of triglycerides and cholesterol surrounded by a protein-phospholipid coating. The proteins include one molecule of apolipoprotein B-48 and may include a variety of apolipoproteins, including APOAs, APOCs and APOE. (Gene Ontology, GO_0035478)
Genes: GPIHBP1

## hemoglobin binding
Interacting selectively and non-covalently with hemoglobin, an oxygen carrying, conjugated protein containing four heme groups and globin. (Gene Ontology, GO_0030492)
Genes: AHSP, HBB, HBE1, HP, HPR

## adenosine-diphosphatase activity
Catalysis of the reaction: ADP + H2O = AMP + phosphate. (Gene Ontology, GO_0043262)
Genes: NUDT9, SLC25A42

## mrf binding
Interacting selectively and non-covalently with Myogenic Regulatory Factor (MRF), a member of the basic Helix-Loop-Helix (bHLH) superfamily of transcription factors. (Gene Ontology, GO_0043426)
Genes: BHLHE40, BHLHE41, CREBBP, KDM1A, TSC22D3

## ferroxidase activity
Catalysis of the reaction: 4 Fe2+ + 4 H+ + O2 = 4 Fe3+ + 2 H2O. (Gene Ontology, GO_0004322)
Genes: CP, FTH1, FTMT, FXN, HEPH, HEPHL1

## erbb-2 class receptor binding
Interacting selectively and non-covalently with the protein-tyrosine kinase receptor Neu/ErbB-2/HER2. (Gene Ontology, GO_0005176)
Genes: CDK5, ERBIN, MUC4, NRG1

## utp binding
Interacting selectively and non-covalently with UTP, uridine 5'-triphosphate. (Gene Ontology, GO_0002134)
Genes: HSP90AB1, MTPAP

## mhc class i protein complex binding
Interacting selectively and non-covalently with the class I major histocompatibility complex. (Gene Ontology, GO_0023024)
Genes: KLRC1, KLRC2, KLRD1

## signal recognition particle binding
Interacting selectively and non-covalently with the signal recognition particle. (Gene Ontology, GO_0005047)
Genes: SRP68, SRP72, SRP9, SRPRA

## jun kinase activity
Catalysis of the reaction: JUN + ATP = JUN phosphate + ADP. This reaction is the phosphorylation and activation of members of the JUN family, a gene family that encodes nuclear transcription factors. (Gene Ontology, GO_0004705)
Genes: MAPK10, MAPK8, MAPK9

## syndecan binding
Interacting selectively and non-covalently with syndecan, an integral membrane proteoglycan (250-300 kDa) associated largely with epithelial cells. (Gene Ontology, GO_0045545)
Genes: CHRD, HPSE, SDCBP, SEMA5A, TNC

## acetyltransferase activator activity
Increases the activity of an aceyltransferase, an enzyme which catalyzes the transfer of an acetyl group to an acceptor molecule. (Gene Ontology, GO_0010698)
Genes: BCAS3, PDCD5

## muramyl dipeptide binding
Interacting selectively and non-covalently, in a non-covalent manner, with muramyl dipeptide; muramyl dipeptide is derived from peptidoglycan. (Gene Ontology, GO_0032500)
Genes: NOD2

